# Myasthenic Syndromes, Congenital, Slow Channel

Organism: Homo sapiens
Source: DisGeNET, all sources
Class: Disease or Syndrome

Score 0.3 or more (16):
CHRNB1, CHRND, CHRNG, COL13A1, DPAGT1, GFPT1, LRP4, SCN4A, SLC18A3, SNAP25, PREPL, SLC5A7, ALG2, SYT2, ALG14, AGRN

Score below 0.1, mostly text-mined (2):
- RAPSN (receptor associated protein of the synapse)
- CD2AP (CD2 associated protein)

UMLS: C0751885
